Disease: Iminoglycinuria
Species: Homo sapiens
Database: DisGeNET, curated associations
UMLS: C0268654
Class: Disease or Syndrome

Associated genes (4):
- SLC6A19 (solute carrier family 6 member 19): score 0.71; CTD, GENOMICS_ENGLAND, ORPHANET; 2 papers
- SLC36A2 (solute carrier family 36 member 2): score 0.61; CTD, GENOMICS_ENGLAND, ORPHANET, UNIPROT; 1 papers
- SLC6A20 (solute carrier family 6 member 20): score 0.60; CTD, GENOMICS_ENGLAND, ORPHANET; 2 papers
- SLC6A18 (solute carrier family 6 member 18): score 0.31; ORPHANET; 1 papers
